Organism: Macaca mulatta
Source: Gene Ontology annotations
Aspect: biological process
Evidence codes: IBA biological aspect of ancestor

Genes annotated directly (2):
- EXOSC10 (exosome component 10): involved in, IBA
- ZCCHC7 (zinc finger CCHC-type containing 7): involved in, IBA

GO term: nuclear polyadenylation-dependent snoRNA catabolic process
The chemical reactions and pathways occurring in the nucleus and resulting in the breakdown of a small nucleolar RNA (snoRNA) molecule, initiated by the enzymatic addition of a sequence of adenylyl residues (polyadenylation) at the 3' end the target snoRNA.
Identifier: GO:0071036
Parent terms: is a sno(s)RNA catabolic process; is a nuclear RNA surveillance
